# Xanthine and guanine salvage pathway

Organism: Homo sapiens
Source: PANTHER Pathway, Enrichment Map gene sets

Genes (4):
GDA, HPRT1, PNP, PRTFDC1

Identifier: P02788
